# glutaminyl-peptide cyclotransferase activity

Organism: Caenorhabditis elegans
Source: Gene Ontology annotations
Aspect: molecular function
Evidence codes: IBA biological aspect of ancestor; IEA electronic annotation

Catalysis of the reaction: N-terminal L-glutaminyl-[peptide] = N-terminal 5-oxo-L-prolyl-[peptide] + NH4+.

Genes annotated directly (1):
- H27A22.1 (Glutaminyl-peptide cyclotransferase): enables, IEA; IBA

Identifier: GO:0016603
Parent terms: is a aminoacyltransferase activity; is a catalytic activity, acting on a protein
